# Rfx1

Organism: Mus musculus
Source: miEAA, TransmiR Transcription factors precursor

microRNAs (164):
mmu-mir-148b, mmu-mir-7049, mmu-mir-6933, mmu-mir-6418, mmu-mir-3095, mmu-mir-6998, mmu-mir-3082, mmu-mir-702, mmu-mir-7068, mmu-mir-3099, mmu-mir-330, mmu-mir-3088, mmu-mir-7080, mmu-mir-3103, mmu-mir-8098, mmu-mir-7046, mmu-mir-6926, mmu-mir-6405, mmu-mir-7077, mmu-mir-6369, mmu-mir-30e, mmu-mir-7064, mmu-mir-6966, mmu-mir-27b, mmu-mir-3101,
mmu-mir-26a-2, mmu-mir-7052, mmu-mir-93, mmu-mir-692-1, mmu-mir-6399, mmu-mir-7000, mmu-mir-132, mmu-mir-425, mmu-mir-29b-2, mmu-mir-325, mmu-mir-6970, mmu-mir-9769, mmu-mir-760, mmu-mir-6931, mmu-mir-7675, mmu-mir-874, mmu-mir-697, mmu-mir-5620, mmu-mir-29c, mmu-mir-6987, mmu-mir-546, mmu-mir-33, mmu-mir-207, mmu-mir-92b, mmu-mir-872,
mmu-mir-688, mmu-mir-3473e, mmu-mir-7665, mmu-mir-344-2, mmu-mir-7037, mmu-mir-6541, mmu-mir-1970c, mmu-mir-7001, mmu-mir-6407, mmu-mir-24-1, mmu-mir-6997, mmu-mir-7220, mmu-mir-7011, mmu-mir-7047, mmu-mir-1936, mmu-mir-6934, mmu-mir-568, mmu-mir-3618, mmu-mir-1958, mmu-mir-7664, mmu-mir-106b, mmu-mir-935, mmu-mir-1947, mmu-mir-7084, mmu-mir-8090,
mmu-mir-140, mmu-mir-16-2, mmu-mir-7682, mmu-mir-6912, mmu-mir-7054, mmu-mir-7227, mmu-mir-6236, mmu-mir-191, mmu-mir-15b, mmu-mir-7028, mmu-mir-5136, mmu-mir-2861, mmu-mir-1970b, mmu-mir-7048, mmu-mir-3057, mmu-mir-6929, mmu-mir-6905, mmu-mir-6975, mmu-mir-706, mmu-mir-344c, mmu-mir-1942, mmu-mir-7070, mmu-mir-1306, mmu-mir-6984, mmu-mir-12187,
mmu-mir-8095, mmu-mir-700, mmu-mir-7118, mmu-mir-5622, mmu-mir-23b, mmu-mir-6345, mmu-mir-6902, mmu-mir-488, mmu-mir-344g, mmu-mir-22, mmu-mir-3960, mmu-mir-7073, mmu-mir-3083b, mmu-mir-670, mmu-mir-3971, mmu-mir-30c-1, mmu-mir-346, mmu-mir-3069, mmu-mir-25, mmu-mir-9768, mmu-mir-3080, mmu-mir-7666, mmu-mir-5126, mmu-mir-212, mmu-mir-5104b,
mmu-mir-681, mmu-mir-6982, mmu-mir-7016, mmu-mir-6999, mmu-mir-6371, mmu-mir-101c, mmu-mir-103-1, mmu-mir-344-1, mmu-mir-339, mmu-mir-7055, mmu-mir-5112, mmu-mir-7663, mmu-mir-30d, mmu-mir-9718, mmu-mir-3083, mmu-mir-7053, mmu-mir-8094, mmu-mir-343, mmu-mir-7023, mmu-mir-219c, mmu-mir-7045, mmu-mir-7a-2, mmu-mir-671, mmu-mir-6952, mmu-mir-5113,
mmu-mir-7237, mmu-mir-3077, mmu-mir-6971, mmu-mir-7670, mmu-mir-6986, mmu-mir-320, mmu-mir-6907, mmu-mir-709, mmu-mir-128-1, mmu-mir-219a-1, mmu-mir-6941, mmu-mir-3569, mmu-mir-3086, mmu-mir-7078
